# CCT2

Organism: Saccharomyces cerevisiae
Source: YeastEnrichr library PPI Hubs BioGRID 2018
Set type: interaction partners of the named gene

Genes (64):
- MMS22 (Mms22p)
- SET1 (histone methyltransferase SET1)
- CDH1 (Cdh1p)
- HHF1 (histone H4)
- RPC82 (DNA-directed RNA polymerase III subunit C82)
- PWP1 (rRNA-processing protein PWP1)
- PEX7 (Pex7p)
- IME2 (protein kinase IME2)
- CDC20 (ubiquitin-protein transferase activating protein CDC20)
- BFR1 (Bfr1p)
- CMR1 (Cmr1p)
- CCT4 (chaperonin-containing T-complex subunit CCT4)
- SPB4 (ATP-dependent RNA helicase SPB4)
- BRE5 (Bre5p)
- SPT10 (Spt10p)
- TOM1 (E3 ubiquitin-protein ligase TOM1)
- ACT1 (actin)
- BNI1 (formin BNI1)
- SOF1 (rRNA-processing protein SOF1)
- THI3 (branched-chain-2-oxoacid decarboxylase THI3)
- PPG1 (putative serine/threonine-protein kinase PPG1)
- PTK1 (putative serine/threonine protein kinase PTK1)
- DHH1 (DExD/H-box ATP-dependent RNA helicase DHH1)
- SPT21 (Spt21p)
- SEN2 (tRNA splicing endonuclease subunit SEN2)
- ESF1 (pre-rRNA-processing protein ESF1)
- CCT7 (chaperonin-containing T-complex subunit CCT7)
- SSB2 (Hsp70 family ATPase SSB2)
- DSN1 (MIND complex subunit DSN1)
- HHT1 (histone H3)
- SPT7 (SAGA histone acetyltransferase complex subunit SPT7)
- TIF4631 (translation initiation factor eIF4G)
- HSP104 (chaperone ATPase HSP104)
- PFS2 (cleavage polyadenylation factor subunit PFS2)
- CCT6 (chaperonin-containing T-complex subunit CCT6)
- SRO9 (Sro9p)
- KSS1 (mitogen-activated serine/threonine-protein kinase KSS1)
- WTM1 (transcriptional modulator)
- RPD3 (histone deacetylase RPD3)
- RAD28 (Rad28p)
- HHF2 (histone H4)
- TCP1 (chaperonin-containing T-complex alpha subunit TCP1)
- LIA1 (deoxyhypusine monooxygenase)
- CCT3 (chaperonin-containing T-complex subunit CCT3)
- MOH1 (Moh1p)
- CSE4 (centromeric DNA-binding histone H3-like protein CSE4)
- PLP2 (Plp2p)
- PPH3 (phosphoprotein phosphatase PP4 catalytic subunit PPH3)
- SEC27 (coatomer subunit beta')
- HHT2 (histone H3)
- SPT8 (SAGA complex subunit SPT8)
- ESA1 (NuA4 histone acetyltransferase complex catalytic subunit ESA1)
- UBP3 (mRNA-binding ubiquitin-specific protease UBP3)
- TAF5 (chromatin modification protein)
- CAF4 (Caf4p)
- SIT4 (type 2A-related serine/threonine-protein phosphatase SIT4)
- RPN11 (proteasome regulatory particle lid subunit RPN11)
- SBP1 (Sbp1p)
- UBC
- VID27 (Vid27p)
- CDC55 (protein phosphatase 2A regulatory subunit CDC55)
- NEW1 (New1p)
- STE4 (G protein subunit beta)
- UTP7 (Utp7p)
